# telomere tethering at nuclear periphery

Organism: Mus musculus
Source: Gene Ontology annotations
Aspect: biological process
Evidence codes: IBA biological aspect of ancestor

The process in which a telomere is maintained in a specific location at the nuclear periphery.

Genes annotated directly (2):
- Nup160 (nucleoporin 160): involved in, IBA
- Nup98 (nucleoporin 98): involved in, IBA

Further genes annotated to more specific terms (7):
- Fbxo47 (F-box protein 47)
- Majin (membrane anchored junction protein)
- Rad21l (RAD21-like (S. pombe))
- Spdya (speedy/RINGO cell cycle regulator family, member A)
- Sun1 (Sad1 and UNC84 domain containing 1)
- Terb1 (telomere repeat binding bouquet formation protein 1)
- Terb2 (telomere repeat binding bouquet formation protein 2)

Identifier: GO:0034398
Parent terms: is a telomere localization
Child terms with annotated genes: meiotic telomere tethering at nuclear periphery (7)
